Organism: Mus musculus
Source: CellMarker 2.0
Tissue: Spleen
Condition: normal

Marker genes (2):
- Itgax (integrin alpha X): experiment (PMID 34168651)
- Itgam (integrin alpha M): experiment (PMID 34168651)

Cell type: Monocyte-derived dendritic cell, Spleen
Cell Ontology: CL:0011031
Papers: Immunological and Pathological Landscape of Dengue Serotypes 1-4 Infections in Immune-Competent Mice. Frontiers in immunology 2021 (PMID 34168651)
